Organism: Caenorhabditis elegans
Source: WormBase anatomy annotations

Genes expressed here (7):
- unc-17 (Vesicular acetylcholine transporter unc-17): WBPaper00005027; WBPaper00049020
- unc-7 (Innexin;Innexin unc-7): WBPaper00047129
- cysl-1 (Cysteine synthase 1): WBPaper00040881
- cho-1 (High-affinity choline transporter 1): WBPaper00049020
- gar-3 (Muscarinic acetylcholine receptor gar-3): WBPaper00029114
- rig-6 (Contactin rig-6): WBPaper00041705
- unc-103 (Cyclic nucleotide-binding domain-containing protein;Potassium voltage-gated channel unc-103): WBPaper00005799

Structure: PCBR
Neuron, ending is sheath of postcloacal sensilla in male
Identifier: WBbt:0004405
Parent terms: is a PCB; part of cloacal ganglion; part of postcloacal sensillum right
